Organism: Homo sapiens
Source: Gene Ontology annotations
Aspect: biological process
Evidence codes: IBA biological aspect of ancestor; IDA direct assay; IEA electronic annotation; IMP mutant phenotype; ISS sequence or structural similarity

Genes annotated directly (7):
- TAC1 (tachykinin precursor 1): involved in, IDA PMID:12716968
- NPPA (natriuretic peptide A): involved in, IBA; IEA
- TAC4 (tachykinin precursor 4): involved in, IDA PMID:12716968
- NPPB (natriuretic peptide B): involved in, IBA
- MIR17 (microRNA 17): involved in, ISS
- BMPR2 (bone morphogenetic protein receptor type 2): involved in, IMP PMID:18364108
- GPR37L1 (G protein-coupled receptor 37 like 1): involved in, ISS; IEA

Genes annotated directly: involved in, IEA (4):
- TNF (tumor necrosis factor)
- NTSR1 (neurotensin receptor 1)
- KL (klotho)
- ADORA1 (adenosine A1 receptor)

Further genes annotated to more specific terms (6):
- ADRB1 (adrenoceptor beta 1)
- ADRB2 (adrenoceptor beta 2)
- ADRB3 (adrenoceptor beta 3)
- AGTR2 (angiotensin II receptor type 2)
- MRGPRD (MAS related GPR family member D)
- SOD2 (superoxide dismutase 2)

GO term: negative regulation of systemic arterial blood pressure
The process that reduces the force with which blood travels through the systemic arterial circulatory system.
Identifier: GO:0003085
Parent terms: is a negative regulation of blood pressure; part of regulation of systemic arterial blood pressure
Child terms with annotated genes: norepinephrine-epinephrine-mediated vasodilation involved in regulation of systemic arterial blood pressure (3); angiotensin-mediated vasodilation involved in regulation of systemic arterial blood pressure (2); acetylcholine-mediated vasodilation involved in regulation of systemic arterial blood pressure (1)
